Organism: Homo sapiens
Source: Gene Ontology annotations
Aspect: cellular component
Evidence codes: IDA direct assay; IEA electronic annotation

Genes annotated directly (3):
- ATF2 (activating transcription factor 2): part of, IDA PMID:10821277
- KANSL1 (KAT8 regulatory NSL complex subunit 1): part of, IEA
- KANSL1L (KAT8 regulatory NSL complex subunit 1 like): part of, IEA

Further genes annotated to more specific terms (43):
- RUVBL1 (RuvB like AAA ATPase 1)
- ACTB (actin beta)
- POTEI (POTE ankyrin domain family member I)
- OGT (O-linked N-acetylglucosamine (GlcNAc) transferase)
- KAT5
- TRRAP (transformation/transcription domain associated protein)
- KAT8
- EP400P1 (EP400 pseudogene 1)
- YEATS4 (YEATS domain containing 4)
- MCRS1 (microspherule protein 1)
- EP400 (E1A binding protein p400)
- MRGBP (MRG domain binding protein)
- RUVBL2 (RuvB like AAA ATPase 2)
- MSL3B (MSL complex subunit 3B)
- POTEJ (POTE ankyrin domain family member J)
- POTEKP (POTE ankyrin domain family member K, pseudogene)
- KANSL2 (KAT8 regulatory NSL complex subunit 2)
- HCFC1 (host cell factor C1)
- ACTBL2 (actin beta like 2)
- WDR5 (WD repeat domain 5)
- ACTL6B (actin like 6B)
- MORF4L1 (mortality factor 4 like 1)
- BRD8 (bromodomain containing 8)
- MORF4L2 (mortality factor 4 like 2)
- ACTL8 (actin like 8)
- MSL1 (MSL complex subunit 1)
- VPS72 (vacuolar protein sorting 72 homolog)
- PHF20L1 (PHD finger protein 20 like 1)
- MSL3 (MSL complex subunit 3)
- POTEF (POTE ankyrin domain family member F)
- ING3 (inhibitor of growth family member 3)
- ACTG1 (actin gamma 1)
- EPC2 (enhancer of polycomb 2)
- PHF20 (PHD finger protein 20)
- MEAF6 (MYST/Esa1 associated factor 6)
- MSL2 (MSL complex subunit 2)
- DMAP1 (DNA methyltransferase 1 associated protein 1)
- MBTD1 (mbt domain containing 1)
- ACTL6A (actin like 6A)
- EPC1 (enhancer of polycomb 1)
- POTEE (POTE ankyrin domain family member E)
- YEATS2 (YEATS domain containing 2)
- KANSL3 (KAT8 regulatory NSL complex subunit 3)

GO term: H4 histone acetyltransferase complex
A protein complex which is capable of H4 histone acetyltransferase activity.
Identifier: GO:1902562
Parent terms: is a histone acetyltransferase complex
Child terms with annotated genes: H4/H2A histone acetyltransferase complex (31); NSL complex (11); MSL complex (5)
